GO term: opsonization
Species: Rattus norvegicus
Database: Gene Ontology annotations
Description: The process in which a microorganism (or other particulate material) is rendered more susceptible to phagocytosis by coating with an opsonin, a blood serum protein such as a complement component or antibody.
Identifier: GO:0008228
Parent terms: is a immune effector process
Regulates: positively regulates phagocytosis, recognition
Aspect: biological process
Evidence codes: IDA direct assay; ISO sequence orthology; ISS sequence or structural similarity

Genes annotated directly (6):
- C3 (complement C3): involved in, ISS; ISO
- C4a (complement C4A (Rodgers blood group)): involved in, ISO
- C4b (complement C4B): involved in, ISO
- Gzmk (granzyme K): involved in, ISS; ISO
- Sftpa1 (surfactant protein A1): involved in, ISO
- Sftpd (surfactant protein D): involved in, IDA PMID:19017984

Genes annotated directly: acts upstream of or within, ISO (4):
Cd47, Cfh, Ptx3, Spon2
